ZNF398 (zinc finger protein 398)
Homo sapiens, ChEA3 tissue library, retina

Content: genes co-expressed with the factor in samples of this tissue

Co-expressed genes (300):
NCOA2, ZNF510, ZNF879, ZXDC, ARID2, ZFYVE9, ANKRD17, PPP1R9A, ZNF883, ZNF79, ZNF34, PPP6R3, ZYG11B, KCNB2, BRAF, ARMC8, XPA, SCMH1, AC006978.6, FAM135A, PWWP2A, TRBV26OR9-2, GIGYF2, ACVR2A, AGAP1,
NEK4, BLTP1, SLC35E1P1, POU2F1, HMBOX1, ZNF33A, PHF3, KCNA3, JMJD1C, NPAT, KIAA1958, RADIL, C1QTNF4, XPO4, KAT6A, ZNF354C, LRTM2, SETD2, ALMS1, NCOA1, ANKRD33B, CNTFR, TMEM244, EPB41, PLPP7,
EPM2A, RLF, WNT10A, BRSK2, DISP3, RASGEF1C, CADPS, ARHGAP32, HMX1, PCDHA13, PCDHA11, KMT2C, TRIM23, AMER3, UBR3, CWF19L2, PROX1, PCARE, FAM222A, ZNF484, PLCL2, PDIK1L, MAGI3, BICRAL, ELP3,
SLC35F1, FAM89A, TBCCD1, KIF1B, PHC3, DIRAS2, FZD3, TOMM70, TET1, NBEA, TOGARAM1, NTNG2, CCDC89, PLCG2, SLC1A7, SCAF8, DTX1, ERCC6L2, CRB1, ZNF608, SEC24B, RMND5A, ARFGEF1, OXNAD1, MSI1,
ZNF644, ASH1L, NRCAM, USP42, PCDHAC2, MAP3K13, PCDHB4, DENND5B, BTBD8, CASZ1, GPBP1, TRIM2, HERPUD2, ARL14EP, FAM185A, CLK3P2, RP11-213G2.3, PCM1, PRR4, UNC13B, HIPK1, TCERG1L, REPS1, STAU2, FAM184A,
CDC40, CAMK2B, ZNF502, BORCS5, PTPN4, NUDT3, SIK3, ZNF141, MARCHF1, ABLIM2, DOP1A, GDAP1, ZNF678, ST7L, STXBP5L, ZNF638, ANK3, CEP350, DNAJC27, SUGT1, NPM2, FBXO21, TRAK1, ARHGEF11, STRBP,
WDR33, RALGAPA1P1, TMEM108, AASDH, TACR1, OR13E1P, CHRNB2, SP4, PLEKHM3, INO80D, RBAK, BTRC, AKAP11, COA5, ANKRD39, ZNF654, PEX5L, ATF2, USF3, CASTOR2, CLASP1, BSN, YPEL4, DHDDS, DMXL1,
CABP2, NAA35, KCNH2, CLASP2, ZFAND4, ARL6, FOXO3, HOMER1, KCNIP4, IQSEC1, ECEL1, CXCR6, GADD45G, IGSF21, FGD4, CRBN, ZNF292, QTMAN, ST18, WDFY3, TOP2B, PPM1A, CHD7, ZSCAN31, CSRNP3,
MACO1, AUH, ADAP1, PUM1, UBR2, DDX20, LINGO3, PRKACB, MDGA2, AMER2, ZNF385B, ADAM22, MMD2, PIKFYVE, MADD, MEGF10, SYT1, NIN, TTC21B, MAP2, FBLL1, FNBP1P1, CHST1, CDK20, ZNF138,
ZNF252P, FRYL, COBL, PTPN13, ELFN1, N4BP2, RC3H1, CNOT6L, IFT88, CAMTA1, CKB, VCPIP1, ANKRD53, AKAP9, MSL2, RASGEF1B, PCDHA5, CILK1, UBN2, TBCC, GRM8, ADCY5, GPR22, ASB8, CFAP418,
TMCC2, PCDHA3, ADCY8, HADHAP1, HEY2, NECAP1P2, PHYHIPL, ARNT, PELI2, RP11-369K16.1, BCL2L11, WDR17, WAC, GPAT2, PPFIA2, MARK1, FAM120B, CYP7B1, TRIM9, ADGRV1, ADGRL3, FAM193A, EPHA3, AKT3, PPM1L,
THAP12P2, ANKS1A, ABHD10, ANGPTL1, EPB41L5, SENP5, CRHR2, BAZ2B, KIF1A, DNM1, LCORL, LHFPL4, QSER1, HPCA, RSBN1, GPRIN3, UNC5A, LRRC47, CBLL1, RIMBP3C, FAHD2P1, ESRRG, ZBTB44, PSD, SMIM13
